Cancer Stem cell:Serum
Homo sapiens, Enrichr library CellMarker Augmented 2021

Set type: marker genes of a cell type
Resource: http://biocc.hrbmu.edu.cn/CellMarker/

Genes (102):
- AGR2 (anterior gradient 2, protein disulphide isomerase family member)
- AGR3 (anterior gradient 3, protein disulphide isomerase family member)
- ANO9 (anoctamin 9)
- AP1M2 (adaptor related protein complex 1 subunit mu 2)
- ARHGEF35 (Rho guanine nucleotide exchange factor 35)
- ARHGEF5 (Rho guanine nucleotide exchange factor 5)
- B3GNT3 (UDP-GlcNAc:betaGal beta-1,3-N-acetylglucosaminyltransferase 3)
- BICDL2 (BICD family like cargo adaptor 2)
- BSPRY (B-box and SPRY domain containing)
- C19orf33 (chromosome 19 open reading frame 33)
- C1orf116 (chromosome 1 open reading frame 116)
- C1orf210 (chromosome 1 open reading frame 210)
- CAPN13 (calpain 13)
- CAPN8 (calpain 8)
- CBLC (Cbl proto-oncogene C)
- CD24 (CD24 molecule)
- CD44 (CD44 molecule (IN blood group))
- CDC42BPG (CDC42 binding protein kinase gamma)
- CDC50B (cell division cycle 50 P4-ATPase accessory subunit B)
- CDH1 (cadherin 1)
- CEACAM5 (CEA cell adhesion molecule 5)
- CEACAM6 (CEA cell adhesion molecule 6)
- CEACAM7 (CEA cell adhesion molecule 7)
- CLDN3 (claudin 3)
- CLDN4 (claudin 4)
- CLDN7 (claudin 7)
- CRB3 (crumbs cell polarity complex component 3)
- CXCR4 (C-X-C motif chemokine receptor 4)
- DENND1C (DENN domain containing 1C)
- DENND2D (DENN domain containing 2D)
- EHF (ETS homologous factor)
- ELF3 (E74 like ETS transcription factor 3)
- EPCAM (epithelial cell adhesion molecule)
- EPHA1 (EPH receptor A1)
- ESRP1 (epithelial splicing regulatory protein 1)
- ESRP2 (epithelial splicing regulatory protein 2)
- EVPL (envoplakin)
- EZR (ezrin)
- F11R (F11 receptor)
- FAAH2 (fatty acid amide hydrolase 2)
- FAM3D (FAM3 metabolism regulating signaling molecule D)
- FBP1 (fructose-bisphosphatase 1)
- FUT3 (fucosyltransferase 3 (Lewis blood group))
- FXYD3 (FXYD domain containing ion transport regulator 3)
- GALNT3 (polypeptide N-acetylgalactosaminyltransferase 3)
- GRHL2 (grainyhead like transcription factor 2)
- ILDR1 (immunoglobulin like domain containing receptor 1)
- IRF6 (interferon regulatory factor 6)
- ITGB6 (integrin subunit beta 6)
- KDF1 (keratinocyte differentiation factor 1)
- KRT19 (keratin 19)
- KRT23 (keratin 23)
- KRTCAP3 (keratinocyte associated protein 3)
- LAD1 (ladinin 1)
- LCN2 (lipocalin 2)
- LLGL2 (LLGL scribble cell polarity complex component 2)
- MACC1 (MET transcriptional regulator MACC1)
- MAPK13 (mitogen-activated protein kinase 13)
- MISP (mitotic spindle positioning)
- MPZL2 (myelin protein zero like 2)
- MPZL3 (myelin protein zero like 3)
- MUC1 (mucin 1, cell surface associated)
- NSUN7 (NOP2/Sun RNA methyltransferase family member 7)
- OVOL1 (ovo like transcriptional repressor 1)
- OVOL2 (ovo like zinc finger 2)
- PDZK1IP1 (PDZK1 interacting protein 1)
- PI3 (peptidase inhibitor 3)
- PLBD1 (phospholipase B domain containing 1)
- PRR15L (proline rich 15 like)
- PRSS22 (serine protease 22)
- PRSS8 (serine protease 8)
- PTPN6 (protein tyrosine phosphatase non-receptor type 6)
- RAB19 (RAB19, member RAS oncogene family)
- RAB25 (RAB25, member RAS oncogene family)
- RBM47 (RNA binding motif protein 47)
- S100A14 (S100 calcium binding protein A14)
- S100P (S100 calcium binding protein P)
- SACK1B (scaffolding CK1 anchoring protein B)
- SCNN1A (sodium channel epithelial 1 subunit alpha)
- SDR42E1 (short chain dehydrogenase/reductase family 42E, member 1)
- SFN (stratifin)
- SLC37A1 (solute carrier family 37 member 1)
- SLPI (secretory leukocyte peptidase inhibitor)
- SMIM22 (small integral membrane protein 22)
- SPINT1 (serine peptidase inhibitor, Kunitz type 1)
- SPINT2 (serine peptidase inhibitor, Kunitz type 2)
- ST14 (ST14 transmembrane serine protease matriptase)
- TACSTD2 (tumor associated calcium signal transducer 2)
- TC2N (tandem C2 domains, nuclear)
- TFF1 (trefoil factor 1)
- TFF3 (trefoil factor 3)
- TJP3 (tight junction protein 3)
- TMC4 (transmembrane channel like 4)
- TMC5 (transmembrane channel like 5)
- TMEM125 (transmembrane protein 125)
- TMEM45B (transmembrane protein 45B)
- TMPRSS2 (transmembrane serine protease 2)
- TMPRSS4 (transmembrane serine protease 4)
- TSTD1 (thiosulfate sulfurtransferase like domain containing 1)
- TTC22 (tetratricopeptide repeat domain 22)
- VAMP8 (vesicle associated membrane protein 8)
- WFDC2 (WAP four-disulfide core domain 2)
